Gene set: PMC6021530 F1
Species: Homo sapiens
Database: Enrichr library PFOCR Pathways 2023
Study: PMC6021530
Set type: genes read from a pathway figure of a published paper
Resource: https://pfocr.wikipathways.org/

Genes (9):
- APC (APC regulator of Wnt signaling pathway)
- BCL9 (BCL9 transcription coactivator)
- CD44 (CD44 molecule (IN blood group))
- DKK1 (dickkopf Wnt signaling pathway inhibitor 1)
- NLK (nemo like kinase)
- RUNX3 (RUNX family transcription factor 3)
- SFRP2 (secreted frizzled related protein 2)
- WIF1 (Wnt inhibitory factor 1)
- WWOX (WW domain containing oxidoreductase)
